# Hist1h2bq

Organism: Mus musculus
Source: miEAA, miRTarBase mature

microRNAs (5):
mmu-miR-1192 mmu-miR-495-3p mmu-miR-667-3p mmu-miR-125a-3p mmu-miR-363-5p
